# ZNF354C

Organism: Homo sapiens
Source: Harmonizome dataset JASPAR Predicted Human Transcription Factor Targets 2025
Set type: transcription factor
Association: target gene-transcription factor associations predicted using known transcription factor binding site motifs
Measurement: association by computational motif search

zinc finger protein 354C.  (NCBI Entrez Gene Database, 30832)

Genes (2500):
SLC39A13-AS1, TMEM87B, TNFRSF8, ASMTL, H4C15, PRR20E, GTPBP6, H3C7, GUCA1ANB-GUCA1A, DUSP13B, ANKRD29, AMN, KRT1, KRT10, ZNF524, CYP3A7-CYP3A51P, RPL36, NT5C1B-RDH14, MMAB, ATXN7, GOLT1A, KCNH8, TMTC4, PRPS1L1, ANO6,
CX3CR1, NPIPA2, KCNQ4, THOC3, KRTAP21-2, KCNN4, SERPINA2, PRKAR1B, TMEM114, ANKRD36B, KRT2, KRTAP5-7, CYP2A13, DNAAF3, NHLRC1, ADGRB1, HNRNPA0, SPNS1, TULP2, PRAMEF19, SPEG, ANKRD36C, RPLP1, KRT18, MRPL9,
ZNHIT6, SPIN2B, ARTN, LCE6A, AIPL1, MOCOS, POLG2, OPN1MW3, TOP2A, DHX58, P2RY8, GRID1, NOTCH2NLB, SMIM10L2B, NAPSA, ASTL, HSF4, DHRSX, CADM3, UHRF1, KRTAP5-11, ABCG5, PRAMEF20, ORC4, NTAQ1,
SLC35G4, FBXO44, BEX5, SCGB1C2, KRTAP19-2, AREG, VPS54, MRPS35, RSU1, CCDC27, PITPNA, GALNT18, ZNF484, GJA5, PRR23D2, ELAC2, SCAI, PNKD, ARSJ, MYZAP, KRTAP1-1, CD248, POC1B-GALNT4, COA7, CDH9,
DDX18, ANGPTL8, BUB1B-PAK6, SNX32, ZNF155, FLII, KLRD1, CXXC1, ZNF852, STK39, NAT8, KRTAP5-2, FLT3LG, ZNF441, CDH17, PTGIR, CERS4, MMP3, MMEL1, CRIP3, UNC13A, GFOD2, DUSP10, P4HA3, IL16,
TMEM190, PRAMEF18, FIRRM, FXR2, ZNF132, TGM1, MYO1E, OXCT2, AKT1S1, RARS2, ORC3, KYAT1, ZKSCAN2, ANKRD18A, TAF11L7, DRC1, KRTAP1-5, TPPP3, ZNF429, TFG, NELFE, GLIS2, TCAF2, ARHGAP9, NEURL2,
SND1, EPRS1, SKIC2, G3BP1, GPRIN2, POLR3H, KRTAP20-4, DPEP3, GLMN, KHDRBS1, PHLDB1, POLGARF, FCF1, NOL6, AREL1, MRPL45, KRTAP10-11, ZNF222, DLEC1, CT45A8, APOE, FLCN, ASB6, ACD, KMT2B,
STIM2, HUS1B, FAM168A, ALKBH6, GOLGA8B, RAB44, SLC9A7, CEP19, CIMIP1, PLCXD1, CCNJ, BTBD3, LASP1NB, FCGR3B, USP18, AK3, COL15A1, LARS1, UPF2, KRT6B, KRT6C, DSC3, CYP4F22, RRP1B, SNX8,
MSH3, NBPF10, KRTAP1-4, CBX4, CHTF8, KCNMB4, TVP23C-CDRT4, CHRNE, DERPC, DAOA, IGFALS, EIF3E, ZNF485, TMC2, HAUS7, XAGE1A, YBX2, ANGPTL2, ASCL2, SLC43A3, DCP1B, NQO1, ARRDC5, LY6G6F, SCO2,
EGFL7, HNF1A, KLHDC7A, CES4A, HLA-DQB2, UBXN11, DNLZ, KLK11, CRYBB2, LHFPL3, KRT8, ZNF613, MEP1B, BAZ2A, YIPF7, NOCT, DLGAP5, DHRS7B, SLC24A4, RHBDF1, FCAR, RHOA, KRTAP5-3, ISY1-RAB43, MID2,
GJA4, CCR1, TAF1L, ARID1A, ZW10, GP6, RHEBL1, ABHD17B, SFXN1, SH3BGRL2, FREM3, PDRG1, TMEM176B, COL1A1, FXYD6-FXYD2, FAM178B, ATP2B4, THOC7, SEC62, CFAP73, TSPAN11, ZNF786, SCFD2, COL5A3, ZBED2,
LRIG3, PRDX5, TRA2A, UBE2S, OR52W1, SLC15A3, SH3BP5L, RCHY1, ZNF205, CDH5, CYP11B2, KRTAP10-10, ZMAT4, TVP23A, ST6GALNAC6, PLPPR2, ATP10A, SCRIB, PRPH2, ZNF677, DAND5, ALDH1A3, PLEKHG1, TNS1-AS1, MOB2,
TH, RNASE12, TM9SF2, RPL35A, KISS1R, YJEFN3, ZNF692, CRIP2, ACTL7B, OXTR, RTN4, LCMT2, TUBA3C, PDZK1IP1, PDE12, MAPDA, SCAMP2, OR2T4, PLPP6, LOC107987479, CFAP210, KLHL11, EDC3, CRTAC1, PAQR5,
GPR45, TTC36, HIC1, TERF2, PKD1L2, PLEC, RNF14, ZNF438, FPGS, LSP1, SCEL, DIPK1C, TEX51, DUSP13A, ALG8, SERINC2, EDNRB, IL12B, MPZ, CDC7, SOAT1, C1QC, FKBP1C, SPIN2A, MMP1,
ANXA8L1, UAP1, POU5F2, GNB1, APPBP2, DHX30, KIAA0408, TKTL2, ZNF37A, PACS2, SPDYE4, GLS2, SCAND1, PLEKHG6, AMY1C, LRP12, TUBA4B, MAGI3, IL24, NCR1, CDCA3, IER3IP1, CYP2A6, EIF4ENIF1, MLKL,
RNF39, CSNK2A2, SLC39A10, MPO, EIF1, SHF, GSTM2, NRAS, GFRA4, TTC21A, CRYZ, WDR38, PANX3, SMARCA1, STON1-GTF2A1L, TYW3, SLC2A7, FRG2C, JRK, H3C13, OR14I1, FBXO17, SNX17, TMEM52B, G6PC2,
RBMY1D, KAT8, KIF20B, RBM10, EIF2B4, MBD4, SPRTN, TACR1, ARPC5, BDKRB1, CEP170B, ROPN1B, MINDY4, NAA50, ARPP19, ULK4, ASB17, SPOCK3, ATP6V1A, IFT140, IRF3, FKRP, L2HGDH, DOK3, RPS6,
ZNF197, UBXN2A, NECTIN4, DMAC2L, NUTM2F, TBXAS1, IL17F, MCM7, MRPL3, RGS4, ZNF80, IL36R, ZNF34, MRC1, PMEL, TRIM45, AVPR2, RSL24D1, ZNF71, ESS2, TMEM131L, ELOA2, EPHX4, DUS2, HAL,
SLC25A38, HDAC7, TXNDC9, CHPF2, BBS10, ADH7, KCNE3, SRP14, CCDC125, CIB4, MMGT1, MYT1L, MC5R, SERPINA3, EDA2R, RBMXL3, CLDN4, CCDC174, VMO1, HLA-B, FCRL6, SPRED3, NFKB1, ANKRD65, ZNF671,
TSKS, PPP1R3E, GGN, PSAT1, CRK, TNFSF14, GLYAT, LOC390937, PANX1, SLC12A3, IL1R1, MUC3B, CDKL1, KCND2, PDE4C, LOC124905743, PLA2G3, ARHGAP44, RIPK2, CTRB1, SLC38A8, EEPD1, DLX1, YWHAE, NANOGP8,
KRT6A, CLDND2, ATAD2, PRAMEF10, ACBD6, SETMAR, SH2D3C, MT1A, EIF3B, CDAN1, KLHL26, GRM2, VKORC1L1, DCHS1, WDR86, PRELID2, ZNF324, TPST2, ZBTB47, TNNT2, LIPN, SRF, FPR2, NDUFS2, LTBP3,
ABCB11, NEURL3, TFF1, CEACAM5, SCYGR1, SYT5, ACOT13, TDP2, PIR, SRSF10, LRP5, MUC4, PINX1, MAPK3, ZNF540, PALM, TNR, IGFL1, ERICH6, ZHX1, ZBED1, GLMP, GNPNAT1, KRT76, GABPA,
SCAF1, TINAGL1, COBL, RNF212, CSRP1, TPRN, HINT1, CGREF1, DMXL2, HSF2BP, LRRC72, ETFRF1, HIKESHI, DNAI7, ENTREP3, ABI3, PSMD12, FERMT3, IRGM, ERCC3, GABRB3, YDJC, KRT7, ZNF66, TRPM5,
EMC2, TUBB3, REPS1, TINCR, AIG1, NPPC, PTMA, ARFGAP3, GBP1, GNGT2, POLR1G, MARS1, BMERB1, IGF2R, NACC1, KRTAP1-3, HSD11B2, ZC3H12D, PDHX, INF2, PPP1R14A, SEC14L6, TMEM130, LIMCH1, TTC9B,
DDI2, NIPAL1, SEBOX, FAM50B, ADORA1, KRT5, ANKRD37, TNFRSF10C, PTPN7, NPC1L1, TPR, UBASH3A, MPP2, COQ6, NPIPA8, TNS4, ZNF557, KMT2E, SIGLEC1, MBD3L3, BACE1, SLC16A11, MADD, ZBTB9, ZNF853,
MLH1, EIF2A, ZNF90, EPM2AIP1, LRFN1, ULBP3, CFAP45, TMEM40, ADSS2, SGO1, ODR4, PNMA8C, CSNK1G1, NKX6-1, INTS10, LTA4H, ZNF142, SCGB1D1, ERCC2, HOOK3, KIF21A, RTBDN, KRTAP20-3, DNAH17, RAD21L1,
TOB2, ALDH18A1, CHRFAM7A, FAM53A, CHAD, MFNG, ZNF316, PXDN, KLHL20, MMRN2, TMEM184A, ST8SIA6, SGCE, OR2B11, KRT71, PCDH8, VAMP8, GUF1, AP3D1, RABL2A, FOXR1, SLC35G5, PRICKLE2, TMEM14C, ANOS1,
RGS9BP, OR5H6, MBD5, FGGY, COG3, HNF1B, PABIR1, PRELID3B, SPACA6, SLC38A3, NEDD1, CD52, NAALADL1, DHDDS, CMTM3, TFDP3, CD226, BCR, CRYGD, KCNMB3, CSMD3, DNASE1L3, HOMER2, RAD23B, KLHL35,
ALG10B, GTF2IRD1, KDSR-DT, LITAFD, ARK2C, FBL, WNT1, GPHA2, TMEM247, TMEM185B, CA5B, PYGO2, SIGLEC15, FCRLB, EIF5AL1, SCN9A, MAML3, FSHR, FGFR1OP2, ILDR2, TRIM6-TRIM34, GPS1, DSE, GRIN3A, RASGRP1,
DCAF4, UGT2B11, AQP6, TM9SF4, MEPCE, SLTM, PRAME, MAEL, KRTAP10-4, IGSF11, AMDHD1, GPR179, MAP4K2, NOXRED1, ST8SIA5, CCDC86, BLOC1S2, ZNF761, RASIP1, GPA33, NMUR1, RPH3A, RASSF3, MROH6, SLCO1B1,
RPL39, NRROS, HAUS5, EPHX2, BMP8A, OSBPL3, KRT26, CEP290, BACE2, TMTC3, TRIM10, CD209, PTGES, ADO, CCM2L, COLEC11, CDY2B, SRSF4, SSC4D, SPDYE6, ACOT2, LRFN2, MAP1LC3C, COX6B2, TELO2,
ARF1, IFRD2, ZNF28, OSGEP, PTCHD1, TTC7A, TMPRSS4, LSM3, MOSPD1, DPP7, CLEC10A, ELFN2, INTS13, DMAC2, EEF1AKMT1, EEF1AKMT4-ECE2, EEF1AKMT2, CCN5, H2AJ, PRR23E, ERLN, CIMIP4, SCYGR5, STRC, ADAM10,
KLHDC3, ADIPOR1, STOM, GPC6, FMR1, NID1, SYNGR4, LLPH, MOB3C, TTC19, FBXO42, PCM1, NRIP3, CKS2, PGK2, DOCK11, SLC12A4, RPS6KB1, FBP1, ITM2C, PHGDH, ZNF785, DAPK3, CNPPD1, MAP3K12,
RBFOX1, LEO1, CNPY1, IL4R, PRKACB, LRRC42, TMEM108, MRPS23, PRP4K, KPNA3, FRS3, PBXIP1, PRSS53, IFIH1, BABAM1, PTGDS, RBSN, NDUFAF6, TOMM6, HMGB2, TUBD1, PYGM, SPIN4, CORIN, RHOD,
CENPU, DHX35, NDUFB8, GMPPB, RNF31, MINK1, NRXN2, TMEM143, FAM89B, DNASE1, TMEM70, CXCL6, NAA15, MYD88, CC2D2A, CCDC146, KATNAL1, TPD52, MAP3K7CL, CYP11B1, FRG1, PIGQ, SZRD1, CPNE1, NFIL3,
E2F2, SLX4, ACTL9, RAB43, RAB41, RPS19, MAGEB6, NXPE3, ZSWIM7, GRB2, HOXC5, NHLRC4, TLR9, TOX, ZIK1, CCR7, ATP2B3, SBSN, SOCS1, DDTL, ARMC10, CST3, HNRNPCL1, HNRNPCL3, VSIG2,
GCA, NBPF11, ZMYM5, ADD3, RAX2, ELOC, CASTOR1, FMNL1-AS1, PNMA6E, FANCE, LRRC10, CHRNA1, OAZ1, VNN2, LRRFIP1, RBM12B, TREML4, TGFBR1, PNKP, ZNF791, OR4Q2, PPM1A, ATF7IP, ZSCAN5C, KRTAP11-1,
SLC25A33, PPP6C, SIGLEC11, LRRC15, SIAH1, NUS1, GSTT2B, PHOSPHO2, SEC22A, AGO4, MAPK8IP2, PSMA4, RNF141, SLC19A1, APLP1, UXT, C1D, NOA1, ZSCAN26, ATF7, SLC23A1, XCL2, CEP152, TNFSF15, RIMBP2,
KITLG, TUFM, RAET1L, PCDHA2, CCIN, AASS, DOLK, POLR2B, TACSTD2, PCBP2, SH2B1, TMEM119, DLK2, LTV1, UGT2A1, FAM107B, SMTNL1, SERPINA7, OTUD1, RAD17, TAF11L9, TAF11L10, TAF11L8, SAXO5, OGFR,
UPK1A, PTPN18, MACROD1, RAPGEF3, WDR13, DPH7, NCOA3, KLHDC8A, RNASEH2A, ZNF275, MYCBP2, LRRC18, MAD2L2, MRPL16, SEC14L3, MCCD1, CSRNP1, XRRA1, GTF3C4, CALHM1, ADNP2, CNKSR3, PXMP2, BTNL9, RGS19,
EDNRA, WFIKKN1, RORC, RORA, B4GAT1, ASH1L, STARD13, MSTO1, GEMIN7, PTBP2, ARL6IP6, ADRA1A, VPS35, CD34, RBP5, RUMY2, OSBPL11, SUMF1, SLC43A2, PRPF40A, PKN3, CTNNAL1, TRPV5, OPRL1, COL8A2,
NCBP2, SYCP3, PEX10, CABLES1, NOXO1, ARPC1A, KREMEN2, MPEG1, EIF2B3, ACTRT1, TUBA3E, UROC1, FBXW12, ATAD2B, ORC6, SLC35A2, DLK1, POU2F2, ANAPC10, PARVG, TEDDM1, ADRB3, CSGALNACT2, ASH2L, AK5,
PNMA8B, NCBP2AS2, CCNQ, GUCY1B1, CCDC187, DAAM2-AS1, HSFX3, ITGAD, MS4A7, TBC1D12, HDAC3, FUT9, FGF17, PPP1R36, CLCF1, MS4A14, LCOR, WNK1, KRT24, MAGEA4, RELL2, LDHD, TMEM17, OAF, CHMP7,
APEH, KLK15, ZNF140, CCL15, HSPA13, NOP2, ZSCAN4, GLYATL1, CITED2, CCM2, TMEM186, CALML5, XPO4, TMEM184C, DHRS2, RNASE1, PRDM2, RXRG, MYO16, GPAA1, PARP11, MOGAT1, ARHGEF12, TRIM77, EP300,
MED11, APEX1, RALYL, CPNE8, CELA3B, DDX41, RAB9A, EIF2B5, PKNOX2, RHOXF2, HNRNPCL4, TMEM196, FMOD, SEMA4C, ZNF226, GPR31, POU2AF2, LNCOG, SPDYE14, CT45A7, WNT3, ADCY10, PGR, UBA1, TPTE2,
AMH, CEL, HERC3, MTUS1, CEP112, CCDC77, FOS, AEBP2, CCDC185, GABRR2, SFSWAP, PTGES2, DNAJC14, AUTS2, CLRN2, KNCN, PRKCSH, SLC13A3, ZC3H18, CLIC2, NACAD, APPL2, UNC119B, ZNF215, PIK3C2A,
ARMCX6, SMOX, DUOXA2, PPP1R3F, HRAS, FAM171B, SETD1A, RHOC, ZNF565, OR6J1, MPP3, KDM5A, SP8, MPG, ITGB3BP, TIMM8A, GFPT1, CRY2, PSIP1, DIRAS2, GDNF, COL8A1, SLBP, OSBPL8, RNF168,
MRPL53, RRAD, HES6, RAB10, RXFP4, COLEC12, ARK2N, SLC6A4, PDE6B, PDE6A, P3H3, ARL5C, CCDC15, ING5, PPIL4, DYM, EID2, COG5, DTYMK, CCDC169-SOHLH2, BBX, GDF9, WNT9B, PROC, TMPRSS3,
CHUK, SF3B5, HRNR, MYH4, CADM2, SPINDOC, BICDL2, CFAP298, TBC1D3G, CFAP68, CFAP298-TCP10L, H2BC4, DUT-AS1, DRC2, MRPL17, PPIAL4E, KDM8, GAL3ST3, ZNF474, MASTL, CDK5R1, BRICD5, S100A4, S100A3, AKR1C1,
SLC16A3, ECI2, METTL4, RPL7L1, NDC80, SPRY3, ZNF475, CASQ2, LDLRAD1, LDLRAD3, SEL1L3, GSTA4, OR52K1, PRMT2, MAT2A, HDAC2, TTLL11, CYP2R1, ACAA1, ZMYND10, FITM2, LAMP2, CYP2W1, HUNK, ARL4C,
PASD1, SLC30A4, FOLR2, SAP30L, KRT23, MAGEA3, SPINK4, RNF214, ZNF12, GPR3, TNFRSF1A, NDUFAB1, SCAMP3, MYH7, SYNGAP1, BRIX1, BPNT2, CRAMP1, TAMALIN, PPP1R2C, CEP78, ANG, TMEM63B, DCUN1D3, LNX1,
IGFL2, TEX101, ERI2, FCER1A, ZNF415, FAT2, IDI1, SLC6A20, HTR2A, VAPA, NDC1, ANKRD1, GPNMB, POLR1A, SLC22A9, TRIM41, HMGN3, TLK1, RBM4, LYZL6, AFAP1, KRT20, DMAP1, HES7, RAB13,
ZNF329, SNRPE, RHOXF1, WDR37, NGRN, GPR84, PKD2L1, CFAP92, NLRP2B, TBC1D3I, TMBIM4, IFI44, SPANXN5, TBCA, TTF2, WDR24, COMMD3-BMI1, OR4X2, USP17L10, HSH2D, LAMA4, COMMD2, ZNG1F, EVI2A, RSRC1,
PLAC8, CD5L, SMYD3, ACKR1, DPEP2, C1QA, DAG1, PLA2G2C, OR8B8, ZNF596, TPRG1, ERICH2, CPO, MXD3, STK32A, CYGB, PLCH2, SLC25A41, KIFAP3, SORBS2, UNC5A, XRCC4, ARPIN-AP3S2, EFCAB10, DHX29,
PSG8, SOS1, UBXN10, OR5B2, PRTN3, ACOT11, GSTA5, DMRT3, PSMG1, KRTAP17-1, EGR3, CATIP, ZNF146, MUC13, CAGE1, CCNDBP1, NIPBL, ERICH6B, TPGS1, TBC1D17, DACT1, SSUH2, FHAD1, CAV1, ACTR1A,
BAG4, EXOSC8, RGN, RHBG, WFDC10B, APOL1, CD86, PPL, CYP4B1, SECISBP2, SGCZ, ZNF160, SLC22A7, ITIH3, CDR2, SPX, IL6ST, DBN1, IGFBP6, CCDC34, NDUFA1, ACTBL2, GJB5, EPC1, CYP4A11,
LSM1, NDST1, RCBTB2, TIMM22, SIX1, CDK5RAP3, DNAI1, CXCL16, DMBX1, COG7, THOC2, ANO2, SLC2A5, FMO1, MTREX, POLR1F, BLTP2, SPMAP2L, TP53I3, ZNF830, ZNF837, ANKS1B, PCDHAC1, BCL3, CITED1,
RASA3, FAIM2, SLC35F5, RNGTT, KRTAP3-3, KCTD12, FAT3, COX7A2L, ADGRD2, AFF2, ZNF513, NDE1, RRP8, SMIM11, RRM1, OCM, AHI1, PRR35, HLA-DQA1, AQP12B, MRPL13, DDX24, LYL1, RAB5C, CDY1,
CCDC22, CD55, SPATA1, DVL2, KLRG1, RNFT1, DHX15, PRSS2, CORO7-PAM16, SNTA1, STK11, CERKL, CERS2, ZNF709, TRERF1, LCN6, ARHGAP21, FRRS1L, DHPS, PHOSPHO1, DTWD2, PKLR, NDUFA11, PDCD1, MMD,
ENDOD1, OMA1, ABCA12, ADIRF, PSORS1C1, RAB8A, JPH1, ARMCX1, TMX4, GCM2, PM20D1, TOMM5, RALB, KCTD9, TMEM213, IFT52, SNX15, NEUROD1, TAF5L, SORD, ELL2, DHTKD1, DHRS7, KRTAP12-1, TMEM167A,
ZNF566, FGF6, DHX36, SLC10A4, FAM9A, SPTSSA, MYL7, CYP27B1, PGBD5, ATOH8, HYPK, URB2, ATP8B3, SAXO6, TMEM218, EDDM3B, ASCC2, HERPUD1, MKX, SGK3, ARSF, ALYREF, HSPH1, GIMAP7, ORAI3,
HEXIM2, SIGLEC9, DMRTC1B, ABCF1, EPB42, APLN, AKT1, RUNDC3A, ZNF461, TNNI3, MTBP, SPINK2, SLC46A2, MS4A4E, VCX2, CDY2A, COL4A4, COL4A3, IPO13, MDP1, IFI27L1, IL15RA, RC3H2, GGTLC3, LTBP4,
TRIM60, CDC37L1, SMARCA4, PTP4A2, TMEM18, ZNF630, PRKCE, ILK, MORF4L1, TFEB, PDE1A, CAPRIN2, ESR1, OAT, CRACR2B, OVOL1, GLIPR1L1, VCX3A, METTL6, ROPN1, PCSK1N, PYROXD2, AIM2, COL13A1, PILRA,
ZNF705G, SH3BP1, SLC48A1, NBPF14, SLC25A2, USP44, RPS5, RPL22, CSGALNACT1, SLC2A4, CWC25, CWC22, OR2T5, STMN1, RBL1, ADGRG5, GPX7, TUBGCP3, AVPR1B, GBP2, MELTF, VSIR, H1-5, MARF1, RAB6D,
MIGA1, BNIP5, FREY1, SHISAL2B, AGA-DT, ZC3H11C, SYCE1, UTY, TNNT1, ACTN1, DCC, CTAGE8, IGLL5, GNS, RPAP2, B4GALNT1, ANKRD52, ABCB6, DMRTA2, PABPN1L, GDAP1, ZNF598, AADAT, CDK20, PAGE1,
SERINC5, TMEM61, RIMS2, DEFB107B, HAGHL, ARR3, KCNS1, UBQLN3, OR56A4, DYNC1LI2, PLSCR1, MSL2, KCNC3, CALML3, AK4, RAB8B, SMG5, POTEF, KCNJ11, REEP5, AGPAT2, HEPACAM, HMBOX1, KLHL22, IGF2BP1,
NRG2, HELZ2, STAG2, PITX2, ADAMTS17, GALE, TRAF5, EIF2S1, NPW, TSPEAR, ZNF764, KRTAP5-1, ITPRIPL1, NBEAL2, INTS2, INTS9, PIPOX, PIKFYVE, RMI1, CDK19, MMP23B, CRYGB, TCFL5, ZNF345, MINPP1,
TMEM79, ASCC3, ADAMTSL3, NFKBIL1, FGFR2, NDUFA2, TNFSF11, ZNF880, MED16, GFAP, TAOK3, TUBB4B, ATPAF2, PRMT1, TRIM35, GPR162, LNP1, MED28, ATP6V1D, KIRREL3, ENPP5, ELF2, PLAUR, NCSTN, ZNF594,
PYCR2, MBD1, SLC25A14, DHCR24, CRLF3, BCL9L, FAR2, COL6A3, ACP2, UBXN4, GDF11, TMEM38A, CCDC126, ZYX, GPR139, MKLN1, CNGA1, MCM3, PCMTD1, ATP6V1G2, UNC119, RAB31, DOK4, RPL28, IQCF5,
MUSTN1, TBC1D30, TOMM70, MYORG, EEF1AKMT3, CCDC190, PLPP5, KLF18, SPEM2, TMEM269, PABIR3, H2BC6, FAM246A, SSU72L5, CCDC170, KCNA4, AIF1, LSM4, ZCCHC12, WDR43, GLOD5, CXCR1, CCL24, MTO1, MAPK15,
ZNF738, KCNH2, NCKAP5, ADAM21, GGH, ACAP2, NCS1, GABARAP, FBXL15, PFDN1, CR1, COX16, RBM6, LBP, FAM90A1, LRRC59, SYNJ2BP, PRMT5, SCN2B, PLEKHG4B, SYNJ2BP-COX16, ZNF860, TNPO1, HSD11B1L, USP40,
DIP2B, MICOS13, MPDU1, OR2T35, PPP1R13L, KLHL12, MEAF6, LRRC25, CSF1R, LYPD5, PENK, PRUNE2, LY9, KLC4, SLC4A3, MAT1A, TCTA, ZNF273, THNSL1, PCDHGA3, SARM1, DNAJC16, OR9A2, NUTM1, DAPK2,
HEATR5A, MUS81, OGFRL1, CUX1, APOO, TMEM74B, NGB, CPZ, PRSS58, SLC27A5, GPER1, HLA-C, TSEN34, SNTN, LYZL4, GLRA1, ATP6V1C2, HYOU1, KRTAP9-7, HNRNPH3, UROD, POLK, MICU2, EMC8, RBM33,
NWD2, CFAP54, NCR2, SPACA3, FBXL16, MYO1F, SLC39A12, PRDM15, OXT, KRT78, TIMM8B, UBE2O, ADAT2, TIMMDC1, KIF25, TTLL2, TOR1A, ZNF555, SUSD3, PAX6, PAX8, KCNJ1, CSH2, CSH1, PPP1R10,
CASP9, KIAA1671, GAN, ZNF662, TRIM15, TNFRSF6B, HAVCR2, GNL3, ALKBH4, CTRL, ARFGAP2, ZSCAN5A, USP24, PROKR1, SUPT6H, NPAP1, SLC6A5, FGF23, BTN3A3, PKDCC, CSRP2, KIRREL2, ZNF283, IGFBPL1, KRTAP10-12,
SRSF6, PIGX, ZDHHC18, KLHL30, PEX3, PTPRT, ITK, NAGPA, JAGN1, HMCN2, TMCO6, GGACT, MYH16, CFTR, PRR14, A2ML1, NOP10, ZNF460, SOCS5, HSBP1, TMEM116, VPS33A, NDUFV1, PKHD1, MAPK7,
MYEOV, CATSPERB, TRIM31, RCVRN, DLEU7, RPL10A, ETFDH, RAB5IF, BEX3, RIPOR3, GCNA, MYMK, MINDY4B, CCDC194, DLGAP3, SLC17A7, PPP3CA, UBE2J1, SLC25A37, CYTH1, THRB, GTF2H5, GATAD1, UBL4A, NT5DC2,
TAPBPL, TICRR, C8B, FBXL22, COL1A2, ZNF81, DHH, SH3GLB1, LRRN2, PCDHGA5, RABAC1, PRR9, ACADSB, USB1, TMED1, HKDC1, SIGIRR, RINT1, POLR3D, SYF2, LCN9, TPGS2, METRN, CYSLTR1, TADA2B,
KLRG2, DSN1, HCRT, HSD17B14, CEBPG, GABRB1, BCL6B, ZNF57, ATAT1, PLSCR3, KCNK6, GNA12, SEMG1, PEG10, A3GALT2, LAGE3, DCAF12L1, JMJD8, KRT13, PRSS55, CALML4, MCTP1, NTSR2, TBC1D28, BCKDK,
POTEE, FUT3, USP34, CD80, IGDCC3, TK1, MFN2, TEX30, INPP5A, ZC3HAV1L, TMEM210, EFEMP2, ZNF395, JAM2, SPARC, HOXB7, RNASE7, PANO1, TXNDC11, BSDC1, CENPO, DERL2, IKZF5, LUZP4, SYNDIG1,
CTPS2, NT5C, MLNR, AFMID, TPM3, PER1, ZNF552, STK4, CNFN, CD2BP2, TRPV2, HENMT1, SLC39A3, VAMP4, PGAP3, GABRA4, EFNA2, RAB3A, NUDT6, CSMD1, KBTBD6, LRRC53, LRRC56, P4HA1, SMARCD2,
PDLIM4, XDH, PLIN3, CD1D, SPAM1, ASF1B, BYSL, USP26, MED20, STAM2, ZNF18, LILRA5, RYR3, SLC6A18, GGCX, PET117, ATP6V1B1, RAET1G, PITPNM1, E2F8, TMEM97, RRAGC, NRF1, FAM124B, PPP4C,
SCN4A, RAB11FIP1, SH3PXD2A, TMEM232, GPN2, KCNAB3, MYH11, MRS2, RASAL3, GKN1, ATP2B1, SLC10A1, PIK3CB, CAPN8, TRIP10, SMC6, MYC, FRMD4B, DPCD, CSK, MED26, PROX1, LMNTD2, BAZ1A, DUSP9,
SPCS2, KNOP1, MEGF10, IARS1, PPP1R2B, ABITRAM, PLPPR3, WDR97, MUCL3, GPR15LG, NPY4R2, AFG2A, TMDD1, REELD1, TMSB15C, QTMAN, TIMM44, SUGCT, RIBC1, NRP2, SLC4A5, HCK, URAD, DVL3, JSRP1,
MAP3K19, SMAD7, PHC1, LCE2C, LCE2B, OR2H1, NTNG2, KRT40, KRTAP13-3, METTL16, NR2F2, UBASH3B, GPANK1, MAGED4, TRDN, MYRFL, SLC3A1, ZNF184, AFM, OR2B2, PLIN1, ARHGEF7, MECP2, PIP5KL1, CD300E,
RAB11FIP5, OR51B6, OR11A1, SAA2, HID1, DDX3X, SPATA25, SPRR2F, SPRR2A, PIP5K1A, EIF4H, RAMAC, SELENOK, FCSK, TAF11L14, RAB33B, CHMP4B, GHITM, PPP1R21, TBKBP1, AOC2, OPTC, PLA2G2E, GPR146, GLDC,
DHRS12, TPD52L3, FLRT2, SH2D1A, RGS3, OR8B3, AOAH, NR5A2, PRSS38, SIGLEC12, ANKRD54, DCTN5, SNCAIP, MAPKAPK3, FDFT1, DDRGK1, TEX12, DALRD3, WBP2, RNF125, CHKB, ZNF85, HELZ, AEBP1, CRHR2,
RPS28, RPS29, CLEC4C, HNRNPK, GTF3C5, HOXD1, NODAL, SCML4, MPLKIP, ETNPPL, KLHL9, SAP30BP, POF1B, POLD4, CMC4, RSL1D1, MECOM, CLIC6, SEH1L, KRTAP19-1, OCRL, KRTAP5-10, CCDC150, OR5T3, SPTBN5,
TFAP2D, CHMP2A, APBA1, ZP4, DEK, PLA2G4A, GNG5, DMBT1, PPDPF, NAP1L2, GDPD1, SLC7A8, ADGRF3, MSTN, CGGBP1, ETS2, QSER1, GSK3A, LOC102724428, AKTIP, SMAGP, ITPKA, CD82, SPTLC1, PTPN5,
AGBL4, AP4M1, TOMM7, EIF3I, KCNK18, TCN2, RIOK3, FOXB2, ACSM2A, CEACAM20, TCF12, MROH2A, SLC25A28, MICU1, ZFC3H1, SESN2, TBL3, DBT, MED6, SMC4, PRPF19, OR5A1, POLR1B, MAGOHB, RBFOX2,
RNASE8, ZNF169, UPP1, GPAT2, RAD50, GORASP2, RPEL1, EVI5, BMP1, RHD, OR2G2, HEPHL1, MSANTD3-TMEFF1, RPS6KA6, CD74, ZNF611, MBTPS1, TACC2, SNPH, MEA1, LMBR1, ZNF189, FBXO6, DOCK4, HMGA1,
ZNF714, CEP295NL, DPYS, CDY1B, DCUN1D1, DCUN1D2, RAP2C, TIAM2, MRPL50, TBX19, MDH2, TERT, ZDHHC2, PKP2, CRB3, N4BP2, PALB2, CUTC, VWA5B2, TERF2IP, NVL, MVK, CYB5R1, KLRC1, NUSAP1,
COL4A6, PIGV, DNAJC6, TAS2R7, NSMCE2, ST8SIA3, FLG, BPIFA2, ELAVL4, SULT4A1, MIER2, CDX1, CDX2, TINF2, IFT27, SCN10A, LYSMD2, LYSMD1, LRIT1, ZIC4, SCYL2, CCDC91, ZNF570, SETDB2, GPATCH4,
KRTAP23-1, PIK3AP1, SEMA3E, C1QTNF1, OR2L8, RASAL2, EGF, GLI1, RGS20, RECQL5, ST3GAL1, SOCS4, PACSIN3, ZNF358, SRGAP2, MSGN1, SYT17, RHNO1, OR5M9, GRAP, HJURP, PES1, CYP4F2, TREX2, ZPR1,
OR52R1, APOBEC3H, KRT86, LDB3, FAM185A, ZNF525, LTB4R2, TPRA1, HPS6, ZC3H7B, MYO5A, APH1B, TMOD2, NOM1, SELENOT, TRIR, KHDC4, ZNRD2, PHB1, SPACDR, ODAD2, H2AP, AKR1C8, SERTM2, CALHM4,
SCYGR6, SCYGR3, SLC9D1, CALM1, CAMKK1, ADAM17, FAM151B, ACACB, ALG3, CLEC1B, CKMT1A, CKMT1B, FOXP4, EPOR, DOCK1, ANKRD50, FAHD2A, FOXM1, DYNLL1, AADAC, FAM219A, APBB1IP, CHRAC1, ERCC4, CD244,
CASP8AP2, APOC2, AMOTL2, AP3M2, FAM187A, CTNNA2, ERICH4, CLIC3, ARHGAP27, ARHGAP29, DAZ2, DAZ4, FOXH1, EIF5A2, FBXO32, DFFB, BPIFA3, DEFB119, CALML6, CANX, AK8, FAM25G, CARD9, FAM53C, CTNND2,
ADM5, DUOXA1, ARRB2, CCNF, CCNI, CLPTM1L, CHP2, EIF3K, FAF1, ADGRV1, DCAF13, ESD, FAM81A, BTBD17, BTBD16, FOLH1, ABCA1, CORO2B, CAND1, DBNL, FERD3L, CD164L2, F8A1, COA6, CCT4,
EFNA1, CSMD2, CCL1, ATG14, CLEC19A, EPPIN, CD207, ASPDH, ATP11C, SACK1B, FAM180A, ARHGEF3, CCNB1IP1, CRTC2, ABCC8, ENPP6, CLNS1A, TIMCC, EIF2D, ELAVL2, EPPIN-WFDC6, CCNG1, BICD2, CYB561, F8A2,
BPHL, ESRP2, FGFBP2, CCDC102B, BEST3, COASY, FBXO28, ATP4A, DTD1, ASB7, ASB9, ATCAY, EMG1, COMMD1, DPP8, ASB11, FFAR1, CLDN19, BLCAP, ATP5MF, ATP5MF-PTCD1, EEF1AKMT4, BMAL1, AKAIN1, EPCIP

Link: https://ncbi.nlm.nih.gov/gene/30832
